PMC2871634__F5
Homo sapiens, Harmonizome dataset PFOCR Pathway Figure Associations 2023

Regulation of apoptosis (Pathway Figure Optical Character Recognition, )

Study: PMC2871634
Link: https://pfocr.wikipathways.org/figures/PMC2871634__F5.html
Set type: pathway

Genes (9):
FAS, TRAF2, CAD, PAK2, PAK1, FADD, BID, TRADD, DAXX
